# NCI-H838

Organism: Homo sapiens
Source: Harmonizome dataset Sanger Dependency Map Cancer Cell Line Proteomics
Set type: cell line
Association: gene-cell line associations by differential expression of genes across cell lines
Measurement: protein expression by mass spectrometry

Higher abundance (98):
- ABCD3 (ATP binding cassette subfamily D member 3)
- ACOT8 (acyl-CoA thioesterase 8)
- AGPS (alkylglycerone phosphate synthase)
- AHSG (alpha 2-HS glycoprotein)
- AKAP8 (A-kinase anchoring protein 8)
- AMFR (autocrine motility factor receptor)
- APBB1IP (amyloid beta precursor protein binding family B member 1 interacting protein)
- ATP1B3 (ATPase Na+/K+ transporting subunit beta 3)
- ATP2B1 (ATPase plasma membrane Ca2+ transporting 1)
- BEX4 (brain expressed X-linked 4)
- CCDC51 (coiled-coil domain containing 51)
- CEPT1 (choline/ethanolamine phosphotransferase 1)
- CLCC1 (chloride channel CLIC like 1)
- COIL (coilin)
- CSNK2A2 (casein kinase 2 alpha 2)
- CXorf38 (chromosome X open reading frame 38)
- DAG1 (dystroglycan 1)
- DARS2 (aspartyl-tRNA synthetase 2, mitochondrial)
- DBT (dihydrolipoamide branched chain transacylase E2)
- DDX18 (DEAD-box helicase 18)
- DDX28 (DEAD-box helicase 28)
- DDX60 (DExD/H-box helicase 60)
- DEDD2 (death effector domain containing 2)
- DHX30 (DExH-box helicase 30)
- DHX9 (DExH-box helicase 9)
- EDN3 (endothelin 3)
- ERGIC2 (ERGIC and golgi 2)
- ERGIC3 (ERGIC and golgi 3)
- FADS1 (fatty acid desaturase 1)
- FASTKD5 (FASTK mitochondrial RNA regulator 5)
- FKBP2 (FKBP prolyl isomerase 2)
- GALNT2 (polypeptide N-acetylgalactosaminyltransferase 2)
- GNAI3 (G protein subunit alpha i3)
- GOLIM4 (golgi integral membrane protein 4)
- GOLT1B (golgi transport 1B)
- GRSF1 (G-rich RNA sequence binding factor 1)
- GTPBP8 (GTP binding protein 8)
- HIP1 (huntingtin interacting protein 1)
- HOXB1 (homeobox B1)
- HS2ST1 (heparan sulfate 2-O-sulfotransferase 1)
- IGF1R (insulin like growth factor 1 receptor)
- INTS3 (integrator complex subunit 3)
- ITPR2 (inositol 1,4,5-trisphosphate receptor type 2)
- JAGN1 (jagunal vesicle mediated transporter 1)
- KANK1 (KN motif and ankyrin repeat domains 1)
- KHK (ketohexokinase)
- LAMB2 (laminin subunit beta 2)
- LONP2 (lon peptidase 2, peroxisomal)
- MKKS (MKKS centrosomal shuttling protein)
- MRPL47 (mitochondrial ribosomal protein L47)
- MRPS35 (mitochondrial ribosomal protein S35)
- MTX1 (metaxin 1)
- NME3 (NME/NM23 nucleoside diphosphate kinase 3)
- NME4 (NME/NM23 nucleoside diphosphate kinase 4)
- NRAS (NRAS proto-oncogene, GTPase)
- NUP107 (nucleoporin 107)
- NUP35 (nucleoporin 35)
- PC (pyruvate carboxylase)
- PDF (peptide deformylase, mitochondrial)
- PDPR (pyruvate dehydrogenase phosphatase regulatory subunit)
- PHLDB2 (pleckstrin homology like domain family B member 2)
- PIGS (phosphatidylinositol glycan anchor biosynthesis class S)
- PLCG1 (phospholipase C gamma 1)
- PNPLA6 (patatin like domain 6, lysophospholipase)
- POFUT1 (protein O-fucosyltransferase 1)
- POLDIP2 (DNA polymerase delta interacting protein 2)
- POLG (DNA polymerase gamma, catalytic subunit)
- POSTN (periostin)
- PPFIBP1 (PPFIB scaffold protein 1)
- PUM3 (pumilio RNA binding family member 3)
- QPCTL (glutaminyl-peptide cyclotransferase like)
- RBM12B (RNA binding motif protein 12B)
- RBMXL1 (RBMX like 1)
- RHOT2 (ras homolog family member T2)
- SACM1L (SAC1 like phosphatidylinositide phosphatase)
- SF3B1 (splicing factor 3b subunit 1)
- SLC39A10 (solute carrier family 39 member 10)
- SLC39A6 (solute carrier family 39 member 6)
- SNTB2 (syntrophin beta 2)
- STT3B (STT3 oligosaccharyltransferase complex catalytic subunit B)
- SUSD5 (sushi domain containing 5)
- TFB2M (transcription factor B2, mitochondrial)
- TFRC (transferrin receptor)
- TGFBR3 (transforming growth factor beta receptor 3)
- TIMMDC1 (translocase of inner mitochondrial membrane domain containing 1)
- TMCO1 (transmembrane and coiled-coil domains 1)
- TMPPE (transmembrane protein with metallophosphoesterase domain)
- TMTC3 (transmembrane O-mannosyltransferase targeting cadherins 3)
- TOR1AIP2 (torsin 1A interacting protein 2)
- TP53BP1 (tumor protein p53 binding protein 1)
- TSR3 (TSR3 ribosome maturation factor)
- TXNDC15 (thioredoxin domain containing 15)
- USP33 (ubiquitin specific peptidase 33)
- WARS2 (tryptophanyl tRNA synthetase 2, mitochondrial)
- YARS2 (tyrosyl-tRNA synthetase 2)
- YME1L1 (YME1 like 1 ATPase)
- ZMYM4 (zinc finger MYM-type containing 4)
- ZNF229 (zinc finger protein 229)

Lower abundance (98):
CNDP2, CENPH, PSMD10, MCTS1, NUCLEOLIN, STAU2, HMBS, CALHM2, MBNL1, NANS, XPO7, NHLRC2, RNF113A, SRP72, SLC12A7, BRINP2, SPIN1, GPX4, STK24, TTLL12, BNIP3, UCP1, SRSF4, PGM2, HMGB2,
STAMBP, HELZ, SNX4, BRCA2, CD300A, DPH2, IGBP1, GPN1, KIF11, SART3, SEPHS1, CSRP2, CDH10, DDR2, GLOD4, PPP1R13L, TSR1, NUF2, DAPK1, CASP3, LRRC57, GTPBP1, SZRD1, LOC102724603, MAP1S,
GGA2, PPP1R7, GABPA, PARD3B, IST1, KCTD12, RPS10P5, TADA2B, EDC3, MMAB, CHLSN, DDX6, EPCAM, G3BP1, PDCD10, DCK, SNX17, PFKL, PARP4, GLCCI1, STXBP4, GPKOW, CNOT6L, WAS, SNAPC4,
PSMD9, UBAP2, RAB28, SRC, ARF5, UBL4A, THOP1, CPLX1, PREX1, TRC-GCA13-1, PRMT1, RTCB, ARMC6, UBLCP1, DNAJC17, PPA2, AHDC1, EWSR1, FN3K, PRMT5, APC2, COMT, RANBP3

Link: https://cellmodelpassports.sanger.ac.uk/passports/SIDM01150
